Organism: Homo sapiens
Source: Harmonizome dataset Reactome Pathways 2024
Set type: pathway
Association: protein-pathway associations from curated pathways
Measurement: association by literature curation

Genes (630):
ABHD12, ABHD6, ABR, ACKR3, ADCY1, ADCY2, ADCY3, ADCY4, ADCY5, ADCY6, ADCY7, ADCY8, ADCY9, ADCYAP1, ADCYAP1R1, ADM, ADM2, ADORA1, ADORA2A, ADORA2B, ADORA3, ADRA1A, ADRA1B, ADRA1D, ADRA2A,
ADRA2B, ADRA2C, ADRB1, ADRB2, ADRB3, AGT, AGTR1, AGTR2, AHCYL1, AKAP13, AKT1, AKT2, AKT3, ANXA1, APLN, APLNR, APP, ARHGEF1, ARHGEF10, ARHGEF10L, ARHGEF11, ARHGEF12, ARHGEF15, ARHGEF16, ARHGEF17,
ARHGEF18, ARHGEF19, ARHGEF2, ARHGEF25, ARHGEF26, ARHGEF3, ARHGEF33, ARHGEF35, ARHGEF37, ARHGEF38, ARHGEF39, ARHGEF4, ARHGEF40, ARHGEF5, ARHGEF6, ARHGEF7, ARHGEF9, ARRB1, ARRB2, AVP, AVPR1A, AVPR1B, AVPR2, BDKRB1, BDKRB2,
BRS3, BTK, C3, C3AR1, C5, C5AR1, CALCA, CALCB, CALCR, CALCRL, CALM1, CAMK2A, CAMK2B, CAMK2D, CAMK2G, CAMK4, CAMKK1, CAMKK2, CASR, CCK, CCKAR, CCKBR, CCL1, CCL13, CCL16,
CCL19, CCL20, CCL21, CCL23, CCL25, CCL27, CCL28, CCL4, CCL4L1, CCL5, CCR1, CCR10, CCR2, CCR3, CCR4, CCR5, CCR6, CCR7, CCR8, CCR9, CDC42, CDK5, CGA, CHRM1, CHRM2,
CHRM3, CHRM4, CHRM5, CNR1, CNR2, CORT, CREB1, CRH, CRHR1, CRHR2, CX3CL1, CX3CR1, CXCL1, CXCL10, CXCL11, CXCL12, CXCL13, CXCL16, CXCL2, CXCL3, CXCL5, CXCL6, CXCL8, CXCL9, CXCR1,
CXCR2, CXCR3, CXCR4, CXCR5, CXCR6, CYSLTR1, CYSLTR2, DAGLA, DAGLB, DGKA, DGKB, DGKD, DGKE, DGKG, DGKH, DGKI, DGKK, DGKQ, DGKZ, DRD1, DRD3, DRD4, DRD5, ECT2, EDN1,
EDN2, EDN3, EDNRA, EDNRB, EGFR, F2, F2R, F2RL1, F2RL2, F2RL3, FFAR1, FFAR2, FFAR3, FFAR4, FGD1, FGD2, FGD3, FGD4, FN1, FPR1, FPR2, FPR3, FSHB, FSHR, GABBR1,
GABBR2, GAL, GALR1, GALR2, GALR3, GAST, GCG, GCGR, GHRH, GHRHR, GHRL, GHSR, GIP, GIPR, GLP1R, GLP2R, GNA11, GNA12, GNA13, GNA14, GNA15, GNAI1, GNAI2, GNAI3, GNAL,
GNAQ, GNAS, GNAT1, GNAT2, GNAT3, GNAZ, GNB1, GNB2, GNB3, GNB4, GNB5, GNG10, GNG11, GNG12, GNG13, GNG2, GNG3, GNG4, GNG5, GNG7, GNG8, GNGT1, GNGT2, GNRH1, GNRH2,
GNRHR, GPBAR1, GPER1, GPHA2, GPHB5, GPR132, GPR143, GPR15, GPR150, GPR17, GPR176, GPR18, GPR183, GPR20, GPR25, GPR27, GPR31, GPR32, GPR37, GPR37L1, GPR39, GPR4, GPR45, GPR55, GPR65,
GPR68, GPR83, GPR84, GPRC6A, GPSM1, GPSM2, GPSM3, GRB2, GRK2, GRK3, GRK5, GRK6, GRM1, GRM2, GRM3, GRM4, GRM5, GRM6, GRM7, GRM8, GRP, GRPR, HBEGF, HCAR1, HCAR2,
HCAR3, HCRT, HCRTR1, HCRTR2, HEBP1, HRAS, HRH1, HRH2, HRH4, HTR1B, HTR1D, HTR1E, HTR1F, HTR2A, HTR2B, HTR2C, HTR4, HTR5A, HTR6, HTR7, IAPP, INSL3, INSL5, ITGA5, ITGB1,
ITPR1, ITPR2, ITPR3, ITSN1, KALRN, KISS1, KISS1R, KNG1, KPNA2, KRAS, LHB, LHCGR, LPAR1, LPAR2, LPAR3, LPAR4, LPAR5, LPAR6, LTB4R, LTB4R2, MAPK1, MAPK3, MAPK7, MC1R, MC2R,
MC3R, MC4R, MC5R, MCF2, MCF2L, MCHR1, MCHR2, MGLL, MLN, MLNR, MMP3, MTNR1A, MTNR1B, NBEA, NET1, NGEF, NMB, NMBR, NMS, NMU, NMUR1, NMUR2, NPB, NPBWR1, NPBWR2,
NPFF, NPFFR1, NPFFR2, NPS, NPSR1, NPW, NPY, NPY1R, NPY2R, NPY4R, NPY5R, NRAS, NTS, NTSR1, NTSR2, OBSCN, OPN1LW, OPN1MW, OPN1SW, OPN3, OPN4, OPN5, OPRD1, OPRK1, OPRL1,
OPRM1, OXER1, OXGR1, OXT, OXTR, P2RY1, P2RY10, P2RY11, P2RY12, P2RY13, P2RY14, P2RY2, P2RY4, P2RY6, PAK1, PCP2, PDE10A, PDE11A, PDE1A, PDE1B, PDE1C, PDE2A, PDE3A, PDE3B, PDE4A,
PDE4B, PDE4C, PDE4D, PDE7A, PDE7B, PDE8A, PDE8B, PDPK1, PDYN, PENK, PF4, PIK3CA, PIK3CG, PIK3R1, PIK3R2, PIK3R3, PIK3R5, PIK3R6, PLA2G4A, PLCB1, PLCB2, PLCB3, PLCB4, PLEKHG2, PLEKHG5,
PLXNB1, PMCH, PNOC, POMC, PPBP, PPP1CA, PPP1R1B, PPP2CA, PPP2CB, PPP2R1A, PPP2R1B, PPP2R5D, PPP3CA, PPP3CB, PPP3CC, PPP3R1, PPY, PREX1, PRKACA, PRKACB, PRKACG, PRKAR1A, PRKAR1B, PRKAR2A, PRKAR2B,
PRKCA, PRKCB, PRKCD, PRKCE, PRKCG, PRKCH, PRKCQ, PRKX, PROK1, PROK2, PROKR1, PROKR2, PSAP, PTAFR, PTGDR, PTGDR2, PTGER1, PTGER2, PTGER3, PTGER4, PTGFR, PTGIR, PTH, PTH1R, PTH2,
PTH2R, PTHLH, PYY, QRFP, QRFPR, RAMP1, RAMP2, RAMP3, RASGRF2, RASGRP1, RASGRP2, RGR, RGS1, RGS10, RGS11, RGS12, RGS13, RGS14, RGS16, RGS17, RGS18, RGS19, RGS2, RGS20, RGS21,
RGS22, RGS3, RGS4, RGS5, RGS6, RGS7, RGS8, RGS9, RGSL1, RHO, RHOA, RHOB, RHOC, RLN2, RLN3, ROCK1, ROCK2, RPS6KA1, RPS6KA2, RPS6KA3, RRH, RXFP1, RXFP2, RXFP3, RXFP4,
S1PR2, S1PR3, S1PR4, S1PR5, SAA1, SCT, SCTR, SHC1, SOS1, SOS2, SRC, SST, SSTR1, SSTR2, SSTR3, SSTR4, SSTR5, SUCNR1, TAAR1, TAAR2, TAAR5, TAAR6, TAAR8, TAAR9, TAC1,
TAC3, TACR1, TACR2, TACR3, TAS1R1, TAS1R2, TAS1R3, TAS2R1, TAS2R10, TAS2R13, TAS2R14, TAS2R16, TAS2R19, TAS2R20, TAS2R3, TAS2R30, TAS2R31, TAS2R38, TAS2R39, TAS2R4, TAS2R40, TAS2R41, TAS2R42, TAS2R43, TAS2R45,
TAS2R46, TAS2R5, TAS2R50, TAS2R60, TAS2R7, TAS2R8, TAS2R9, TBXA2R, TIAM1, TIAM2, TRH, TRHR, TRIO, TRPC3, TRPC6, TRPC7, TSHB, TSHR, UTS2, UTS2B, UTS2R, VAV1, VAV2, VAV3, VIP,
VIPR1, VIPR2, XCL1, XCL2, XCR1

Set: GPCR downstream signalling
Link: https://reactome.org/PathwayBrowser/#/R-HSA-388396
